Disease: primary ovarian insufficiency 12
Species: Mus musculus
Database: Rat Genome Database disease ontology annotations
Description: A primary ovarian insufficiency that has material basis in homozygous mutation in the SYCE1 gene on chromosome 10q26.
Identifier: DOID:0080869
Synonyms: POF12; premature ovarian failure 12
Parent terms: is a autosomal recessive disease; is a primary ovarian insufficiency
Evidence codes: IAGP association of genotype and phenotype; ISO sequence orthology

Genes annotated directly (1):
- Syce1 (synaptonemal complex central element protein 1): IAGP from MouseDO; ISO from OMIM; ISO from ClinVar PMID:25741868
